Organism: Candida albicans SC5314
Source: Candida Genome Database phenotype annotations

Genes whose perturbation gives this phenotype (2):
- ARP2 (actin-related protein 2): null, homozygous diploid, classical genetics PMID:20141603
- IRE1 (bifunctional endoribonuclease/protein kinase): null, homozygous diploid, classical genetics PMID:42305016

Phenotype: resistance to chemicals: absent (Calcofluor White)
Parent terms: is a resistance to chemicals: absent
